# autosomal recessive nonsyndromic deafness 7

Organism: Xenopus tropicalis
Source: Alliance of Genome Resources disease annotations
Evidence codes: IEA electronic annotation

An autosomal recessive nonsyndromic deafness that is characterized by prelingual onset with severe to profound, stable hearing loss and has material basis in mutation in the TMC1 gene on chromosome 9q21.

Associated genes (1):
- tmc1 (transmembrane channel like 1): implicated via orthology, IEA based on TMC1 (Hsa), Tmc1 (Mmu)

Identifier: DOID:0110520
Synonyms: autosomal recessive deafness 11; autosomal recessive deafness 7; AUTOSOMAL RECESSIVE NONSYNDROMIC HEARING LOSS 7; DFNB11; DFNB7
Parent terms: is a autosomal recessive nonsyndromic deafness
